Organism: Schizosaccharomyces pombe
Source: Gene Ontology annotations
Aspect: biological process
Evidence codes: IBA biological aspect of ancestor; IGI genetic interaction; ISO sequence orthology

Genes annotated directly (3):
- are1 (acyl-coA-sterol acyltransferase Are1): involved in, IBA
- erg9 (squalene synthase Erg9): involved in, IGI with UniProtKB:P29704 PMID:8474436
- are2 (acyl-coA-sterol acyltransferase Are2): involved in, IBA

Genes annotated directly: involved in, ISO (4):
- say1 (sterol deacetylase Say1)
- SPOM_SPBC14C8.15 (triglyceride lipase-cholesterol esterase)
- SPOM_SPBC16A3.12C (triglyceride lipase-cholesterol esterase)
- SPOM_SPCC1672.09 (triglyceride lipase-cholesterol esterase)

Further genes annotated to more specific terms (25):
cbr1, ccr1, cyb502, dap1, erg1, erg10, erg11, erg12, erg2, erg24, erg25, erg26, erg27, erg28, erg31, erg32, erg4, erg5, erg6, erg7, erg8, hcs1, hmg1, ins1, oca8

GO term: ergosterol metabolic process
The chemical reactions and pathways involving ergosterol, (22E)-ergosta-5,7,22-trien-3-beta-ol, a sterol found in ergot, yeast and moulds. It is the most important of the D provitamins and is converted to vitamin D2 on irradiation with UV light.
Identifier: GO:0008204
Synonyms: ergosterol metabolism
Parent terms: is a sterol metabolic process; is a secondary alcohol metabolic process
Child terms with annotated genes: ergosterol biosynthetic process (26)
